Organism: Saccharomyces cerevisiae S288C
Source: Alliance of Genome Resources disease annotations
Evidence codes: IEA electronic annotation

Associated genes (4):
- GDH1 (glutamate dehydrogenase (NADP(+)) GDH1): marker via orthology, IEA based on Glud1 (Rno)
- GDH3 (glutamate dehydrogenase (NADP(+)) GDH3): marker via orthology, IEA based on Glud1 (Rno)
- VPS73 (putative sugar transporter): implicated via orthology, IEA based on SLC2A1 (Hsa)
- VVS1 (Vvs1p): implicated via orthology, IEA based on SLC2A1 (Hsa)

Disease: childhood absence epilepsy
A childhood electroclinical syndrome that is characterized by brief and frequent absence seizures in children with age of onset between four and ten years.
Identifier: DOID:1825
Synonyms: akinetic petit mal; atonic absence seizure; atypical absence epilepsy; childhood absence epilepsies; minor epilepsies; Minor Epilepsy
Parent terms: is a childhood electroclinical syndrome
